GO term: protein targeting to lysosome
Species: Rattus norvegicus
Database: Gene Ontology annotations
Description: The process of directing proteins towards the lysosome using signals contained within the protein.
Identifier: GO:0006622
Synonyms: protein-lysosome targeting
Parent terms: is a protein targeting to vacuole; is a lysosomal transport; is a protein localization to lysosome
Child terms with annotated genes: N-glycan processing to lysosome (1); protein targeting to lysosome involved in chaperone-mediated autophagy (3)
Aspect: biological process
Evidence codes: IBA biological aspect of ancestor; IEA electronic annotation; IMP mutant phenotype; ISO sequence orthology; ISS sequence or structural similarity

Genes annotated directly (11):
- Ap4m1 (adaptor related protein complex 4 subunit mu 1): involved in, IEA; ISO
- Gcc2 (GRIP and coiled-coil domain containing 2): involved in, ISS; ISO
- Gga3 (golgi associated, gamma adaptin ear containing, ARF binding protein 3): involved in, IEA; ISO
- Igf2r (insulin-like growth factor 2 receptor): involved in, IBA
- Lhcgr (luteinizing hormone/choriogonadotropin receptor): involved in, IMP PMID:10847593
- M6pr (mannose-6-phosphate receptor, cation dependent): involved in, IEA; IBA
- Scarb2 (scavenger receptor class B, member 2): involved in, IBA; ISO
- Snx16 (sorting nexin 16): involved in, ISS; IEA; ISO
- Sorl1 (sortilin related receptor 1): involved in, IBA; IEA; ISO
- Vps53 (VPS53 subunit of GARP complex): involved in, IEA; ISO
- Zfyve16 (zinc finger FYVE-type containing 16): involved in, IBA; ISO

Genes annotated directly: involved in, ISO (7):
- Vps4a (vacuolar protein sorting 4 homolog A)
- Laptm5 (lysosomal protein transmembrane 5)
- Rab7a (RAB7A, member RAS oncogene family)
- Nedd4 (NEDD4 E3 ubiquitin protein ligase)
- Hgs (hepatocyte growth factor-regulated tyrosine kinase substrate)
- Vps54 (VPS54 subunit of GARP complex)
- Washc1 (WASH complex subunit 1)

Genes annotated directly: acts upstream of or within, ISO (5):
Ap3b1, Lyset, Ncoa4, Ndp, Sort1

Further genes annotated to more specific terms (4):
- Clu (clusterin)
- Gnptab (N-acetylglucosamine-1-phosphate transferase subunits alpha and beta)
- Hspa8 (heat shock protein family A (Hsp70) member 8)
- Lamp2 (lysosome associated membrane protein 2)
